Impaired Somite Development MP:0009768
Mus musculus, Enrichr library MGI Mammalian Phenotype Level 4 2024

Set type: genes associated with a phenotype
Resource: http://www.informatics.jax.org/

Genes (17):
Pak2, Otx2, Wdr35, Arpc5, Rnaseh2b, Nr6a1, Txnrd1, Akap17a, Mthfd1, Tcf15, Dact1, Cyfip1, THUMPD3-AS1, Rad9b, Tbx6, Dnmt1, Ror2
